Organism: Homo sapiens
Source: Harmonizome dataset Phosphosite Textmining Biological Term Annotations
Set type: biological term
Association: protein-biological term associations by occurrence of biological term in abstracts of publications describing phosphosite on protein
Measurement: association by text-mining

Genes (560):
MAPK9, NFKB1, APBB2, UHRF1, HNRNPA1, ELK1, RAG2, KDR, TP53, ITGB3, MEF2C, PTTG1, HAVCR2, MPL, PDPK1, RPS6KA1, TICRR, WRN, CAMK2A, MDM4, TEAD1, CDX2, VAV1, HNF1A, CDC25C,
MAPT, ETV5, RASGRP2, RNF2, IFNGR1, PECAM1, YWHAZ, HSF4, CEBPB, SYN1, HIF1A, SNAI1, FANCG, SSRP1, MYC, FUS, ID2, CDKN1B, LIG3, MECP2, TRIM28, MRE11, SRC, CDK2, CHEK1,
LIMK2, MAP2K4, UBTF, ZNF692, AXIN1, POU2AF1, HSPB1, GATA2, MCM2, CSF1R, CHD4, IFNAR2, ATF7, RAD1, MEF2A, HSF1, CEP164, STAT4, NR3C1, TNIP1, EP300, MZF1, SMAD7, EIF2B5, ATR,
SREBF1, ITPR1, GSK3A, GLIS2, SPI1, IKBKB, SPSB1, SSBP3, RIGI, TBX21, TMPO, MEN1, CEBPE, LEPR, CDK1, PPARG, NR5A1, PDLIM4, L1CAM, TCF7L2, THRB, MTOR, GGA1, ETV1, FGFR3,
GMNN, MEF2D, NCAPG, FANCE, ZAP70, SRF, KIF22, BANF1, TELO2, XBP1, CDC25A, CXCR4, TAB1, MYB, CARHSP1, CENPT, PPARGC1A, PNKP, NCAPD3, BTK, RPS6, MAF1, TFPT, ORC1, IRF5,
REL, NR1H3, NKX2-5, DEF6, CBL, RET, KCNH2, GHR, BATF, HDAC1, CDT1, IRF3, ATRIP, MCM7, GABPA, ATF1, ERCC3, RAD17, MYBL2, RPS6KB1, HOXA9, ERCC6L, RAD18, NCOA3, GATA4,
APP, CFL1, RGS3, CREM, ELF1, TYK2, CREB1, CCND1, NFKBIA, BUB3, SWAP70, SMAD5, SMC1A, RAD51, FOXO1, CHEK2, EYA3, STAT6, CSF3R, GATA3, NR4A2, AEBP1, RAD50, HOXB6, EZH2,
KHSRP, MYF6, EIF2S1, STAT2, ATF2, VAMP2, AKT1, DAXX, AQP4, IKBKE, PTK6, NFIL3, EIF4E, ELF3, EIF4EBP1, FLT3, CBX3, RPS6KA3, POLR2A, MAPK14, ARHGAP5, SKI, ARHGAP35, PLCG1, SIRPA,
NFAT5, SHC1, FOXA2, MAPK1, CTBP1, RAD9A, FOXP3, TAL2, MSN, NFE2L2, BRCA1, HOXB7, CAV1, FOXM1, BCL6, TAOK1, E2F1, ZNF148, NR4A1, HSP90AA1, ELAVL1, NR2C1, NBN, RAF1, TDP1,
PPP2R5C, XRCC3, KLF1, MBD3, TAL1, AATF, IL6ST, GLI3, YWHAB, RUNX2, MAPK8, PPP1CA, TLK1, MAPK3, RIOK2, NCAPH, CIZ1, ACP1, VAV3, SMAD4, GATA1, NSD2, BCLAF1, HDAC7, UIMC1,
MYF5, APTX, PRLR, H3C1, HDAC9, LAT, PRKCD, IKZF1, IL9R, PDGFRB, REPS2, H2AC13, ESR1, SGK1, TERT, DOK1, TOP2B, IRS1, TTC5, MAX, RAD52, MAP3K20, INSR, YAP1, JAK3,
RNF20, MAZ, NR5A2, DZIP1, BID, TFAM, PDX1, ERBB2, NTRK2, SMC3, DNMT1, GSK3B, NFATC4, ORC2, PIN4, NR2F6, DYRK2, NPM1, XPA, CD79A, AR, RORA, TFAP2A, RBL1, SFPQ,
WT1, BAD, BCL2L11, CRKL, CTNNB1, REV3L, RBBP8, SH3BP2, COP1, LYN, SP1, FOS, MAP2K1, USP10, NABP2, MARK3, PPM1G, ARNT, CCDC6, IRF7, KAT5, NCOR1, GNA13, RBL2, NR1D1,
PRPF19, NFATC1, EEF2, DOK2, RFC1, XRCC6, USP7, NFE2, HNF4A, PLK1, THRA, LEF1, XRCC5, CRK, WWTR1, NFATC3, CCNE1, TOPBP1, MXD1, TOP2A, NCOR2, SMAD3, NOTCH1, AVEN, IFNAR1,
RASSF1, FYN, HMGA1, SSB, POU3F2, EPN1, MECOM, KMT2E, CTCF, ASCL1, HNRNPU, TBC1D1, KHDRBS3, SMAD2, XRCC4, SOX9, RARA, NME2, MLXIPL, SMAD9, PXN, CCNB1, GTF2A1, FMR1, SUB1,
HNRNPD, CREBBP, STARD10, INPP5D, DDIT3, MAPKAPK2, MCM3, TAOK3, RAPH1, GTF2F1, TP73, ZFP36, BRIP1, CSF2RB, CUX1, AHR, BNC1, GGA3, JUNB, MAP3K7, NHEJ1, STRAP, MYBL1, TP53BP1, PJA2,
USP28, TARDBP, ABL1, LCK, EGFR, NCOA2, PIDD1, MYOD1, BANP, HES1, CEBPA, DCK, FOSB, PRKCE, EPHB2, PRL, STAP2, EMD, EWSR1, TGFB1I1, DBF4, TLE1, PTK2B, NR1H4, KHDRBS1,
IL7R, CRYAB, PML, SIAH1, LY6G6F, ESRRG, EIF2AK2, DUSP3, CIC, BLM, STK11, NRL, TBL1X, MDC1, PRKDC, KLF10, POU1F1, CHUK, LMNA, GOLGA2, RUNX1, RPS6KA5, PTEN, TLR3, H2AX,
ERN1, PTK2, XRCC1, WWOX, ZNF420, NFATC2, PRKAA2, MDM2, ATM, NEK9, TERF1, NUAK1, HCLS1, ENAH, GTF2I, ERF, TP63, SREBF2, ETV6, PGR, YY1, CLOCK, BRCA2, RACK1, HLTF,
C1QBP, FBXO31, AFF1, JUN, THRAP3, GAB2, USF1, TFCP2, HMGA2, MAFA, LCP2, ETS1, TBL1XR1, HDAC5, IL2RB, MPIG6B, THOC5, SIT1, MITF, YES1, RPA2, PRKAA1, STAMBP, E2F5, NEUROD1,
CEACAM3, RRM2B, SMAD1, GABRA1, IKBKG, STAT5A, BMX, PRKD2, EGR1, TEAD4, BUB1, FKBP4, PLCB1, ETS2, LIG4, MRTFA, CTBP2, FANCD2, PPP1R2, CC2D1A, ROBO1, ELF4, SF1, NUSAP1, PHF8,
RNF40, FOXO4, RELA, JAK1, AIRE, STAT3, TERF2, AK7, HERC2, NFKBIB, TCF3, PRKD1, STAT1, APLF, JUND, POU2F1, FOXO3, STAT5B, FANCA, CD200R1, CDC6, RBM5, IL33R, HDAC4, MCM4,
RAG1, ELK4, ZBED3, DCLRE1C, NKX2-1, ACACA, EPOR, RB1, IGF2BP1, JAK2

Gene list: dna-binding-proteins
